maturation of LSU-rRNA from tricistronic rRNA transcript (SSU-rRNA, 5.8S rRNA, LSU-rRNA)
Candida parapsilosis CDC317, Gene Ontology annotations

Any process involved in the maturation of a precursor Large SubUnit (LSU) ribosomal RNA (rRNA) molecule into a mature LSU-rRNA molecule from the pre-rRNA molecule originally produced as a tricistronic rRNA transcript that contains the Small Subunit (SSU) rRNA, 5.8S rRNA, and Large Subunit (LSU) in that order from 5' to 3' along the primary transcript.

Identifier: GO:0000463
Parent terms: is a maturation of LSU-rRNA
Aspect: biological process
Evidence codes: IEA electronic annotation

Genes annotated directly (1):
- CPAR2_107470 (60S ribosomal protein uL30): acts upstream of or within, IEA
